Organism: Mus musculus
Source: miEAA, miRPathDB GO Biological process mature

microRNAs (2):
mmu-miR-1912-3p, mmu-miR-151-5p

microRNA set: regulation of ion transmembrane transporter activity
